# negative regulation of amyloid fibril formation

Organism: Gallus gallus
Source: Gene Ontology annotations
Aspect: biological process
Evidence codes: IEA electronic annotation

Any process that stops, prevents or reduces the frequency, rate or extent of amyloid fibril formation.

Genes annotated directly: involved in, IEA (6):
- PFDN4 (prefoldin subunit 4)
- LOC121107545 (prefoldin subunit 2-like)
- PFDN5 (prefoldin subunit 5)
- CLU (clusterin)
- CRYAB (crystallin alpha B)
- PFDN6 (prefoldin subunit 6)

Identifier: GO:1905907
Synonyms: down regulation of amyloid fibril formation; down-regulation of amyloid fibril formation; downregulation of amyloid fibril formation
Parent terms: is a negative regulation of protein metabolic process; is a negative regulation of supramolecular fiber organization; is a regulation of amyloid fibril formation
Regulates: negatively regulates amyloid fibril formation
